microRNA set: general transcription initiation factor binding (GO:0140296)
Species: Rattus norvegicus
Database: miEAA, GO Annotations indirect mature

microRNAs (8):
- rno-miR-181a-5p
- rno-miR-34a-5p
- rno-miR-29a-3p
- rno-miR-30b-5p
- rno-miR-30c-5p
- rno-miR-30a-5p
- rno-miR-21-5p
- rno-miR-503-5p
